Organism: Mus musculus
Source: miEAA, GO Annotations indirect mature

microRNAs (12):
mmu-miR-1187 mmu-miR-129-5p mmu-miR-153-3p mmu-miR-3062-5p mmu-miR-466a-5p mmu-miR-466d-5p mmu-miR-466e-5p mmu-miR-466i-5p mmu-miR-466k mmu-miR-466l-5p mmu-miR-466p-5p mmu-miR-541-5p

microRNA set: smooth muscle contraction involved in micturition (GO:0060083)
